Regulator: PPARA (peroxisome proliferator activated receptor alpha)
Organism: Homo sapiens
Source: RegNetwork

Targets (129):
ACAA1, ACADL, ACADM, ACOX1, ACOX2, ACOX3, ACSL1, ACSL3, ACSL4, ACSL5, ACSL6, ADIPOR1, ADIPOR2, AIP, AKAP13, AKT1, ANGPTL4, APOA1, APOA2, APOA4, APOA5, APOB, APOBR, APOC3, CCND1,
CCND2, CD36, CETP, CGB5, CHD9, CITED2, CPT1A, CPT1B, CPT1C, CPT2, CYP1A1, CYP2C9, CYP4A11, CYP4A22, CYP7A1, CYP8B1, DAP3, DBI, DHRS4, DUT, EDN1, EHHADH, EP300, FABP1, FABP3,
FABP4, FADS2, FCER1A, FGB, G0S2, GADD45A, GADD45B, GADD45G, GATA3, GOT1, HELZ2, HMGCS1, HMGCS2, HMOX1, HSP90AA1, IGFBP1, IL6, IL6R, LEPR, LIPA, LIPE, LPL, MAPK1, MAPK3, ME1,
MECR, MED1, MED24, MLYCD, MMP9, MYB, MYC, NCOA1, NCOR1, NCOR2, NFKBIA, NOL3, NOX1, NR1H3, NRBF2, NRIP1, PCK1, PDHA1, PDK4, PLIN2, PLTP, PPARA, PPARGC1A, PRKCA, PRKCD,
PTGS1, PTGS2, RELA, RETN, RXRA, RXRG, SCD, SCD5, SCGB1D1, SCP2, SEMA6B, SERPINE1, SLC25A20, SLC27A1, SLC27A4, SLC9A1, SOD2, SREBF2, STAC3, STAT5A, SULT2A1, TGFB1, TUBA1B, TXNIP, UCP1,
UCP3, UGT1A9, UGT2B4, VEGFA
